Organism: Caenorhabditis elegans
Source: WormEnrichr library Coexpression Predicted GO Molecular Function 2018
Set type: genes predicted for the term from their co-expression with genes already linked to it

Genes (80):
wee-1.3, eri-1, dscc-1, F40F8.11, dut-1, rcor-1, smgl-2, cep-1, zen-4, mes-4, F52B5.2, bath-42, sin-3, knl-1, ari-1.4, gphr-1, spd-2, aap-1, usp-46, ify-1, cdk-11.1, mcm-10, F56D2.2, gld-3, slx-1,
ima-1, mut-7, wago-1, cku-70, icp-1, C17G10.1, msh-2, pgap-1, pri-1, F44B9.8, him-1, sut-6, szy-5, drp-1, parp-2, orc-1, ZK632.2, apc-1, lin-35, ubq-1, tim-1, vrk-1, T16G12.6, glp-1, hop-1,
rfc-4, drsh-1, rpb-3, npp-10, drh-3, mtr-4, tbc-2, gtf-2E1, lex-1, uri-1, plk-1, rnh-2, san-1, orc-5, pold-1, hira-1, msh-6, pole-1, scc-1, cdk-1, glh-3, tsp-12, dsh-2, pash-1, lid-1,
ythc-2, rpt-2, pcn-1, nfi-1, rad-51

Gene set: sequence-specific single stranded DNA binding (GO:0098847)
